Organism: Homo sapiens
Source: ChEA3 tissue library, heart
Content: genes co-expressed with the factor in samples of this tissue

Co-expressed genes (300):
ABHD2, NAMPT, ST3GAL1, SLC39A14, LPCAT3, SLC22A5, C1QTNF1, PTPRE, VPS13D, BCL2L13, ATP2A2, KANK2, PITPNM2, P2RY2, C4A, ILRUN, PCDHGC5, SIK2, CDC42EP4, EGLN1, PRXL2C, PPFIBP1, NFIC, SH3BP2, GAS7,
MAP3K6, GUCD1, DUSP3, GRAMD4, ETS2, TMEM164, BCL6, PHACTR1, NPLOC4, ADPRH, SH3RF3, TMEM127, TNS1, IFNGR1, PTGFRN, MPP3, MAP3K3, CD55, AR, ATP11A, CES2, KCND3, SLC43A3, TGFBR2, PLPP3,
HIPK1, UBN1, STARD7, STEAP4, SUSD6, TMED5, COQ8A, C6orf89, PCYT1A, POR, ARHGAP31, PCDHB4, FOSL2, STBD1, PCDHGA2, KLHL36, RAB15, EPAS1, ANGPTL2, INSR, WFS1, CYTH1, CHST3, AQP3, TAPBP,
PARP9, NUDT4B, NUDT4P2, ESYT2, IL6R, S1PR1, HVCN1, NACC2, SPRY1, MAPK4, SNX19, CLIC5, PITPNM1, TGM2, DBNDD2, MAP3K14, MYO1C, GFOD1, CD209, ADRB1, CDH19, GPR4, WNK1, JADE2, FAM120A,
A2M, TNFAIP1, PDK4, ZZEF1, XIRP1, PHLDB1, MAPKAPK2, BIRC3, FCMR, DUSP22, NUDT4, IL33R, PCDHGA3, SLC7A6, TBC1D25, SERPINB1, MBNL2, FAM43B, SLC8B1, ABLIM1, ACSS2, SLC12A4, NOD2, C4B, HADHA,
PLIN4, KIF1C, MAVS, STOM, VLDLR, GPR157, TNXB, CD163, HIPK2, JMJD6, DIAPH1, LRRC25, TSPYL1, BICD2, YWHAG, MLIP, ANXA11, RUBCN, PCDHB14, SLAMF8, TEX2, IPO13, TXNDC11, HSD3B7, HMOX2,
DOCK5, LRIG1, FAM107A, TOB2, GIMAP5, ACACB, PARVB, PGM1, MFN2, EPN2, NDRG1, PTGER4, PALLD, RPS12P26, SLC2A9, SH3GLB1, MOCS1, MCF2L, SLC49A4, PPTC7, MAP4, CBLB, FEM1C, MMGT1, SLC35F6,
SLC41A1, HIVEP3, CRISPLD2, RNF122, SAMD8, ELF1, SAMD4A, TCP11L2, PDE3A, SLC12A7, SYNPO, ZCCHC24, ADCY3, PLCL1, UBE3B, ALOX5, TP53INP2, OGDH, SNX1, APOL2, CLIP4, DOCK6, DTX1, MAFB, RFTN1,
FKBP5, LPL, MPRIP, RHBDF2, TNS2, TACC1, RP11-848G14.5, THBD, TECPR2, PCDHB15, HSPB7, ANKH, TEP1, BMAL1, YBX3, ITPRIP, DOCK3, NOP9, ADGRD1, ASAP3, TXNIP, CCDC69, GLUL, LGALS3BP, SBNO2,
PPARG, PDZD2, LONRF2, MTHFR, RGMA, ZFP91, H6PD, CYP21A1P, DENND4B, ZDHHC5, PHF2, JAK1, DNM2, MKNK2, MTUS1, LYVE1, ARHGEF37, MINDY1, GRAMD1B, WDR37, HIVEP2, PLEKHM1, STAB1, PRIMA1, ALS2CL,
ADGRG1, PDE8A, ALAD, TMBIM1, IFNAR1, MEF2D, ABCG1, MMRN2, SLC52A3, ENPP4, KCTD9, BCL3, NFE2L1, MOB3C, HSPB8, MRAS, CTSD, MBTPS1, IL18R1, STYXL2, ABCD3, PDE12, TRIM69, ACVRL1, RASAL2,
LONRF3, MFSD6, GOLPH3, ETNPPL, DOP1B, PLPBP, HOOK2, CACNA1C, NIBAN1, ARHGEF7, SLCO4A1, CA13, CHRDL2, FGR, RP11-190C22.1, NATD1, HADHB, TJP2, MYO18B, ANKS1A, F5, AMIGO1, TMX4, DCAF8, CLUH

Transcription factor: STAT3 (signal transducer and activator of transcription 3)
